Disease: aortic disease
Species: Homo sapiens
Database: Rat Genome Database disease ontology annotations
Description: An artery disease that is characterized by degeneration of the cells composing the aortic wall.
Identifier: DOID:520
Synonyms: aortic diseases; aortic disorder; Aortopathy; disorder of the aorta; Familial Aortopathy
Parent terms: is a artery disease
Child terms with annotated genes: aortic dissection (29); aortic atherosclerosis (14); Marfan syndrome (100); aortic aneurysm (160); aortic valve disease (353); Aortic Arch Syndromes (9); Overriding Aorta (73); Singleton Merten Syndrome (2); Aortic Injuries (2)
Further genes annotated only to more specific terms: 602
Evidence codes: EXP inferred from experiment; IAGP association of genotype and phenotype; ISO sequence orthology

Genes annotated directly (24):
- ACTA2 (actin alpha 2, smooth muscle): IAGP from ClinVar PMID:19409525; IAGP from ClinVar PMID:20734336; IAGP from ClinVar PMID:21248741; 1 more
- BGN (biglycan): IAGP from ClinVar PMID:25741868
- CAT (catalase): EXP from CTD PMID:25101153
- COL3A1 (collagen type III alpha 1 chain): IAGP from ClinVar; IAGP from ClinVar PMID:10706896; IAGP from ClinVar PMID:18272325; 4 more
- COL5A2 (collagen type V alpha 2 chain): IAGP from ClinVar PMID:25741868
- EFEMP2 (EGF-like fibulin extracellular matrix protein 2): IAGP from ClinVar PMID:22440127
- F8 (coagulation factor VIII): IAGP from ClinVar PMID:10691849
- FBN1 (fibrillin 1): IAGP from ClinVar; IAGP from ClinVar PMID:10533071; IAGP from ClinVar PMID:16571647; 2 more
- FBN2 (fibrillin 2): IAGP from ClinVar
- LAMC1 (laminin subunit gamma 1): EXP from CTD PMID:25101153
- MMP2 (matrix metallopeptidase 2): EXP from CTD PMID:15545515
- MMP9 (matrix metallopeptidase 9): EXP from CTD PMID:15545515
- MYH11 (myosin heavy chain 11): IAGP from ClinVar PMID:24033266; IAGP from ClinVar PMID:25741868
- MYLK (myosin light chain kinase): IAGP from ClinVar
- RBP4 (retinol binding protein 4): exacerbates, ISO PMID:25875385
- SLC2A10 (solute carrier family 2 member 10): IAGP from ClinVar PMID:16550171; IAGP from ClinVar PMID:17935213; IAGP from ClinVar PMID:18774132; 1 more
- SMAD3 (SMAD family member 3): IAGP from ClinVar; IAGP from ClinVar PMID:16199547; IAGP from ClinVar PMID:21778426; 1 more
- SMAD4 (SMAD family member 4): IAGP PMID:25931195
- SMAD6 (SMAD family member 6): IAGP from ClinVar PMID:25741868
- SOD1 (superoxide dismutase 1): EXP from CTD PMID:25101153
- SOD2 (superoxide dismutase 2): EXP from CTD PMID:25101153
- TGFB2 (transforming growth factor beta 2): IAGP from ClinVar
- TGFBR1 (transforming growth factor beta receptor 1): IAGP from ClinVar PMID:10025408; IAGP from ClinVar PMID:16928994
- VCAM1 (vascular cell adhesion molecule 1): ISO PMID:17873024
